NSC47924
Homo sapiens, Probes & Drugs

Targets (6):
- HSD17B10 (hydroxysteroid 17-beta dehydrogenase 10): biochemical pActivity 5.5
- PHLPP2 (PH domain and leucine rich repeat protein phosphatase 2): biochemical pActivity 5.4
- CYP1A2 (cytochrome P450 family 1 subfamily A member 2): biochemical pActivity 5.5
- HIF1A (hypoxia inducible factor 1 subunit alpha): biochemical pActivity 5.5
- ALOX12 (arachidonate 12-lipoxygenase, 12S type): biochemical pActivity 5.5
- ALDH1A1 (aldehyde dehydrogenase 1 family member A1): biochemical pActivity 5.8
